Organism: Arabidopsis thaliana
Source: Gene Ontology annotations
Aspect: molecular function
Evidence codes: IBA biological aspect of ancestor; IDA direct assay; IEA electronic annotation

Genes annotated directly (6):
- ADNT1: enables, IDA PMID:18923018
- APC1 (Mitochondrial substrate carrier family protein): enables, IDA PMID:26140942; IDA PMID:26444389; IEA
- APC2: enables, IDA PMID:26140942; IDA PMID:26444389; IEA
- APC3 (Mitochondrial substrate carrier family protein): enables, IDA PMID:26140942; IDA PMID:26444389; IEA
- PNC1 (peroxisomal adenine nucleotide carrier 1): enables, IDA PMID:19073763; IEA; IBA
- PNC2 (peroxisomal adenine nucleotide carrier 2): enables, IDA PMID:19073762; IEA; IBA

Further genes annotated to more specific terms (8):
- AT5G05310
- ER-ANT1
- AAC2 (ADP/ATP carrier 2)
- ATNTT2
- AAC1 (ADP/ATP carrier 1)
- PM-ANT (Mitochondrial substrate carrier family protein)
- NTT1
- AAC3 (ADP/ATP carrier 3)

GO term: ADP transmembrane transporter activity
Enables the transfer of ADP, adenosine diphosphate, from one side of a membrane to the other.
Identifier: GO:0015217
Parent terms: is a adenine nucleotide transmembrane transporter activity; is a purine ribonucleotide transmembrane transporter activity
Child terms with annotated genes: ATP:ADP antiporter activity (8)
